# Cornified envelope

Organism: Homo sapiens
Source: Enrichr library Jensen COMPARTMENTS
Set type: proteins located in a subcellular compartment
Resource: http://compartments.jensenlab.org/

Genes (44):
CST6 KPLCE LELP1 LCE3C LCE1A CSTA SPRR2B LCE1F SPRR2E CRCT1 ANXA1 IVL LCE1B LCE1C LCE1E TGM1 SPRR1B LCE3B SPRR4 LCE2C DSP SPRR2G SPRR3 LCE2D SPRR2F
HRNR LCE3D SPRR2A PRR9 CNFN EVPLL LCE3E KAZN LORICRIN LCE4A LCE5A LCE1D LCE3A SPRR1A EVPL SPRR2D CDSN LCE2A SCEL
